Organism: Homo sapiens
Source: DSigDB
Evidence: kinase inhibitor profiling, LINCS panel

Targets (3):
- MAP2K1 (mitogen-activated protein kinase kinase 1): 0.1% of control activity at 10uM
- MAP2K2 (mitogen-activated protein kinase kinase 2): 0.2% of control activity at 10uM
- MAPK13 (mitogen-activated protein kinase 13): 6.1% of control activity at 10uM

Compound: PD0325901
